Gene set: abnormal mammary gland growth during lactation
Species: Mus musculus (genes given as human orthologs)
Database: Harmonizome dataset MPO Gene-Phenotype Associations
Description: anomaly in the final stage of mammary growth that occurs during the start of lactation (Mammalian Phenotype Ontology, MP_0006270)
Link: http://www.informatics.jax.org/searches/Phat.cgi?id=MP:0006270
Set type: phenotype
Association: gene-phenotype associations from phenotyping studies of knockout mice
Measurement: association by various assays depending on phenotype

Genes (17):
CSF1 MFGE8 CCND1 ERBB3 MYBL1 RLN1 XDH LBH SLC30A4 STAT5A ESR2 PLG BSX NEURL1 OXT MRTFA AGAP2
